mitotic centrosome separation
Gallus gallus, Gene Ontology annotations

Separation of duplicated centrosome components at the beginning of mitosis. The centriole pair within each centrosome becomes part of a separate microtubule organizing center that nucleates a radial array of microtubules called an aster. The two asters move to opposite sides of the nucleus to form the two poles of the mitotic spindle.

Identifier: GO:0007100
Parent terms: is a centrosome separation; is a mitotic cell cycle process; part of mitotic nuclear division
Aspect: biological process
Evidence codes: IBA biological aspect of ancestor; IEA electronic annotation

Genes annotated directly (4):
- AURKB (aurora kinase B): involved in, IEA
- NDE1 (nudE neurodevelopment protein 1): involved in, IBA
- NDEL1 (nudE neurodevelopment protein 1 like 1): involved in, IBA
- NUP62CL (nucleoporin 62 C-terminal like): involved in, IEA
